GO0007019 microtubule depolymerization
Homo sapiens, miEAA, miRWalk GO mature

microRNAs (18):
- hsa-miR-1-3p
- hsa-miR-101-3p
- hsa-miR-124-3p
- hsa-miR-132-3p
- hsa-miR-148b-3p
- hsa-miR-16-5p
- hsa-miR-192-5p
- hsa-miR-193b-3p
- hsa-miR-20a-5p
- hsa-miR-215-5p
- hsa-miR-223-3p
- hsa-miR-30a-5p
- hsa-miR-34a-5p
- hsa-miR-423-3p
- hsa-miR-484
- hsa-miR-744-5p
- hsa-miR-9-5p
- hsa-miR-92a-3p
